unsaturated fatty acid metabolic process
Rattus norvegicus, Gene Ontology annotations

The chemical reactions and pathways involving an unsaturated fatty acid, any fatty acid containing one or more double bonds between carbon atoms.

Identifier: GO:0033559
Synonyms: unsaturated fatty acid metabolism
Parent terms: is a fatty acid metabolic process
Child terms with annotated genes: unsaturated fatty acid biosynthetic process (47); prostanoid metabolic process (50); arachidonate metabolic process (84); linoleic acid metabolic process (20); lipoxin A4 metabolic process (5); lipoxin B4 metabolic process (2)
Aspect: biological process
Evidence codes: ISO sequence orthology

Genes annotated directly (1):
- Alox12 (arachidonate 12-lipoxygenase, 12S type): involved in, ISO

Further genes annotated to more specific terms (133):
AABR07054614.1, Acox1, Ahr, Akr1b1, Akr1b7, Akr1c12, Akr1c12l1, Akr1c13, Akr1c14, Akr1c19, Akr1c2, Akr1c3, Akr1c8, Alox12b, Alox12e, Alox15, Alox15b, Alox5, Aloxe3, Armc5, Atp6v1b1, Bdkrb1, Cd74, Ces2h, Comt,
Cthrc1, Cyp1a2, Cyp1b1, Cyp2a1, Cyp2a2, Cyp2a3, Cyp2b1, Cyp2b12, Cyp2b14, Cyp2b15, Cyp2b2, Cyp2b21, Cyp2b3, Cyp2c11, Cyp2c12, Cyp2c13, Cyp2c22, Cyp2c23, Cyp2c24, Cyp2c55, Cyp2c6, Cyp2c6v1l1, Cyp2c7, Cyp2c7l1, Cyp2d1,
Cyp2d2, Cyp2d3, Cyp2d4, Cyp2d5, Cyp2e1, Cyp2f4, Cyp2g1, Cyp2j3, Cyp2j4, Cyp2s1, Cyp2t1, Cyp2u1, Cyp4a1, Cyp4a2, Cyp4a2l1, Cyp4a3, Cyp4a8, Cyp4f1, Cyp4f18, Cyp4f4, Cyp4f40, Dagla, Daglb, Decr2, Elovl1,
Elovl2, Elovl3, Elovl4, Elovl5, Elovl6, Elovl7, Ephx1, Ephx2, Fabp1, Fads1, Fads2, Fads2b, Fads3, Gpx1, Gpx4, Gsta1, Gsta2, Gstm1, Gstm2, Gstm7, Gstp1, Hpgd, Hpgds, LOC103691092, LOC120098584,
LOC134485234, Mapk3, Mgll, Mgst3, Mif, Pdpn, Pla2g10, Pla2g2f, Pla2g4a, Pla2g4f, Pnpla8, Prxl2b, Ptgds, Ptges, Ptges2, Ptges3, Ptges3l, Ptges3l1, Ptgis, Ptgr1, Ptgr2, Ptgs1, Ptgs2, Scd, Scd2,
Scd3, Scd4, Sco1, Scp2, Sigmar1, Sphk1, Tbxas1, Tnfrsf1a
